microRNA set: EIF4E2
Species: Homo sapiens
Database: miEAA, miRTarBase mature

microRNAs (5):
- hsa-miR-155-5p
- hsa-miR-19a-3p
- hsa-miR-19b-3p
- hsa-miR-181b-5p
- hsa-miR-98-5p
